# hydrolase activity, acting on carbon-nitrogen (but not peptide) bonds, in cyclic amides

Organism: Homo sapiens
Source: Gene Ontology annotations
Aspect: molecular function
Evidence codes: IBA biological aspect of ancestor; IEA electronic annotation; TAS traceable author statement

Catalysis of the hydrolysis of any non-peptide carbon-nitrogen bond in a cyclic amide.

Genes annotated directly (3):
- CAD (carbamoyl-phosphate synthetase 2, aspartate transcarbamylase, and dihydroorotase): enables, IEA
- AMDHD1 (amidohydrolase domain containing 1): enables, TAS; IEA
- CD101 (CD101 molecule): enables, IEA

Genes annotated directly: enables, IBA (5):
CRMP1 DPYSL4 DPYSL3 DPYSL5 DPYSL2

Further genes annotated to more specific terms (6):
- OPLAH (5-oxoprolinase, ATP-hydrolysing)
- MBLAC2 (metallo-beta-lactamase domain containing 2)
- DCLRE1A (DNA cross-link repair 1A)
- DPYS (dihydropyrimidinase)
- DCLRE1B (DNA cross-link repair 1B)
- DPEP1 (dipeptidase 1)

Identifier: GO:0016812
Parent terms: is a hydrolase activity, acting on carbon-nitrogen (but not peptide) bonds
Child terms with annotated genes: dihydroorotase activity (1); dihydropyrimidinase activity (2); beta-lactamase activity (4); 5-oxoprolinase (ATP-hydrolyzing) activity (1); imidazolonepropionase activity (1)
